microRNA set: regulation of hydrogen peroxide-induced cell death (GO:1903205)
Species: Homo sapiens
Database: miEAA, GO Annotations indirect mature

microRNAs (8):
hsa-miR-124-3p, hsa-miR-26b-5p, hsa-miR-4323, hsa-miR-4724-5p, hsa-miR-5000-5p, hsa-miR-589-3p, hsa-miR-606, hsa-miR-6856-3p
